Organism: Homo sapiens
Source: CellMarker 2.0
Tissue: Stomach
Condition: Gastric Cancer

Marker genes (4):
- FEZ1 (fasciculation and elongation protein zeta 1): experiment (PMID 34054812)
- TRD (T cell receptor delta locus): experiment (PMID 34054812)
- CD160 (CD160 molecule): experiment (PMID 34054812)
- MIR9-1HG (MIR9-1 host gene): reported as C1orf61; experiment (PMID 34054812)

Cell type: Gamma delta(γδ) T cell, Stomach, Gastric Cancer
Cell Ontology: CL:0000798
Papers: Immune Landscape of Gastric Carcinoma Tumor Microenvironment Identifies a Peritoneal Relapse Relevant Immune Signature. Frontiers in immunology 2021 (PMID 34054812)
